GO term: cytoskeleton-dependent cytokinesis
Species: Xenopus tropicalis
Database: Gene Ontology annotations
Description: A cytokinesis that involves the function of a set of proteins that are part of the microfilament or microtubule cytoskeleton.
Identifier: GO:0061640
Parent terms: is a cytokinesis
Child terms with annotated genes: mitotic cytokinesis (36); assembly of actomyosin apparatus involved in cytokinesis (5); meiotic cytokinesis (4); cleavage furrow formation (9); actomyosin contractile ring organization (5)
Aspect: biological process
Evidence codes: IBA biological aspect of ancestor; IEA electronic annotation; ISS sequence or structural similarity

Genes annotated directly (3):
- dctn3 (dynactin subunit 3): acts upstream of or within, IEA | involved in, IBA
- cfl1 (cofilin 1 (non-muscle)): acts upstream of or within, ISS; IEA
- cfl2 (cofilin 2 (non-muscle)): acts upstream of or within, IEA

Genes annotated directly: involved in, IBA (12):
septin6, septin12, septin11, septin4, septin5, septin10, septin9, septin3, septin2, septin7, septin5.2, septin8

Further genes annotated to more specific terms (41):
rock2, chmp4b, nusap1, iqgap3, mtmr3, iqgap2, mitd1, cntrob, spire1, spire2, racgap1.2, incenp, jtb, myh7b, mtmr4, cep55, pdcd6ip, ect2, mtrr, lzts2, map9, snx9, unc119, LOC100493774, rock1,
cit, snx18, birc5l, aurkb, zfyve26, spast, rhoc, iqgap1, efhc1, rtkn, LOC100485551, plk1, anln, birc5, racgap1, snx33
